# hsa04150 mTOR signaling pathway

Organism: Homo sapiens
Source: miEAA, miRWalk Pathways mature

microRNAs (134):
hsa-let-7a-5p, hsa-let-7b-5p, hsa-let-7d-5p, hsa-miR-1-3p, hsa-miR-100-5p, hsa-miR-101-3p, hsa-miR-103a-3p, hsa-miR-106a-5p, hsa-miR-106b-3p, hsa-miR-106b-5p, hsa-miR-107, hsa-miR-10a-5p, hsa-miR-10b-5p, hsa-miR-122-5p, hsa-miR-124-3p, hsa-miR-125a-5p, hsa-miR-125b-5p, hsa-miR-126-3p, hsa-miR-1260b, hsa-miR-128-3p, hsa-miR-1296-5p, hsa-miR-130b-3p, hsa-miR-133a-3p, hsa-miR-134-5p, hsa-miR-138-5p,
hsa-miR-140-5p, hsa-miR-141-3p, hsa-miR-143-3p, hsa-miR-144-3p, hsa-miR-145-5p, hsa-miR-146b-5p, hsa-miR-147a, hsa-miR-148b-3p, hsa-miR-149-3p, hsa-miR-149-5p, hsa-miR-150-5p, hsa-miR-155-5p, hsa-miR-15a-5p, hsa-miR-15b-5p, hsa-miR-16-5p, hsa-miR-17-5p, hsa-miR-181a-5p, hsa-miR-181b-5p, hsa-miR-182-3p, hsa-miR-182-5p, hsa-miR-184, hsa-miR-185-5p, hsa-miR-186-5p, hsa-miR-18a-3p, hsa-miR-18a-5p,
hsa-miR-191-5p, hsa-miR-192-5p, hsa-miR-193b-3p, hsa-miR-195-5p, hsa-miR-199a-3p, hsa-miR-199b-5p, hsa-miR-19b-3p, hsa-miR-200b-3p, hsa-miR-200c-3p, hsa-miR-205-5p, hsa-miR-20a-5p, hsa-miR-20b-5p, hsa-miR-21-5p, hsa-miR-215-5p, hsa-miR-218-5p, hsa-miR-221-3p, hsa-miR-23b-5p, hsa-miR-24-3p, hsa-miR-25-3p, hsa-miR-26b-5p, hsa-miR-27a-3p, hsa-miR-27b-3p, hsa-miR-28-5p, hsa-miR-296-3p, hsa-miR-29a-3p,
hsa-miR-29b-3p, hsa-miR-29c-3p, hsa-miR-302a-3p, hsa-miR-302b-3p, hsa-miR-302c-3p, hsa-miR-302d-3p, hsa-miR-30a-5p, hsa-miR-30c-5p, hsa-miR-30e-5p, hsa-miR-31-3p, hsa-miR-32-5p, hsa-miR-320a-3p, hsa-miR-320b, hsa-miR-330-3p, hsa-miR-331-3p, hsa-miR-335-5p, hsa-miR-33a-5p, hsa-miR-346, hsa-miR-34a-5p, hsa-miR-34b-3p, hsa-miR-34b-5p, hsa-miR-361-5p, hsa-miR-372-3p, hsa-miR-373-3p, hsa-miR-375-3p,
hsa-miR-376a-3p, hsa-miR-378a-3p, hsa-miR-378a-5p, hsa-miR-383-5p, hsa-miR-423-3p, hsa-miR-423-5p, hsa-miR-424-5p, hsa-miR-4326, hsa-miR-451a, hsa-miR-483-5p, hsa-miR-484, hsa-miR-503-5p, hsa-miR-504-5p, hsa-miR-505-5p, hsa-miR-519c-3p, hsa-miR-519d-3p, hsa-miR-520g-3p, hsa-miR-520h, hsa-miR-615-3p, hsa-miR-652-3p, hsa-miR-7-5p, hsa-miR-708-5p, hsa-miR-744-5p, hsa-miR-766-3p, hsa-miR-769-5p,
hsa-miR-877-3p, hsa-miR-877-5p, hsa-miR-9-5p, hsa-miR-92a-3p, hsa-miR-92b-3p, hsa-miR-93-5p, hsa-miR-98-5p, hsa-miR-99a-5p, hsa-miR-99b-5p
